Gene set: Human parechovirus 1 3D
Species: Homo sapiens
Database: Enrichr library Virus-Host PPI P-HIPSTer 2020
Set type: human proteins that interact, or are predicted to interact, with a virus or viral protein
Resource: http://phipster.org/

Genes (37):
- APP (amyloid beta precursor protein)
- ATM (ATM serine/threonine kinase)
- B2M (beta-2-microglobulin)
- BAG3 (BAG cochaperone 3)
- CD8A (CD8 subunit alpha)
- CDK2 (cyclin dependent kinase 2)
- CUL1 (cullin 1)
- ELAVL1 (ELAV like RNA binding protein 1)
- EZR (ezrin)
- FN1 (fibronectin 1)
- GRB2 (growth factor receptor bound protein 2)
- GSK3B (glycogen synthase kinase 3 beta)
- HOXD8 (homeobox D8)
- HSPA4 (heat shock protein family A (Hsp70) member 4)
- ING2 (inhibitor of growth family member 2)
- MSN (moesin)
- NEDD8 (NEDD8 ubiquitin like modifier)
- NPM1 (nucleophosmin 1)
- RB1 (RB transcriptional corepressor 1)
- RBL2 (RB transcriptional corepressor like 2)
- SFN (stratifin)
- SIRT1 (sirtuin 1)
- SPTBN1 (spectrin beta, non-erythrocytic 1)
- STAT1 (signal transducer and activator of transcription 1)
- STAT3 (signal transducer and activator of transcription 3)
- SUMO1 (small ubiquitin like modifier 1)
- TADA2A (transcriptional adaptor 2A)
- TAP2 (transporter 2, ATP binding cassette subfamily B member)
- TP53 (tumor protein p53)
- TRIB3 (tribbles pseudokinase 3)
- VCAM1 (vascular cell adhesion molecule 1)
- VCP (valosin containing protein)
- YWHAB (tyrosine 3-monooxygenase/tryptophan 5-monooxygenase activation protein beta)
- YWHAG (tyrosine 3-monooxygenase/tryptophan 5-monooxygenase activation protein gamma)
- YWHAH (tyrosine 3-monooxygenase/tryptophan 5-monooxygenase activation protein eta)
- YWHAQ (tyrosine 3-monooxygenase/tryptophan 5-monooxygenase activation protein theta)
- YWHAZ (tyrosine 3-monooxygenase/tryptophan 5-monooxygenase activation protein zeta)
